A3 cells, Eye
Drosophila melanogaster, singleCellBase

Papers: Identification of genomic enhancers through spatial integration of single-cell transcriptomics and epigenomics
Tissue: Eye

Markers, PMID 32431014 (6):
- CG8172 (uncharacterized protein)
- H15 (H15)
- haf (hattifattener)
- hbt (headbutt)
- ss (spineless)
- zfh2 (Zn finger homeodomain 2)
